Organism: Saccharomyces cerevisiae
Source: YeastEnrichr library GO Biological Process 2018
Set type: genes annotated to a Gene Ontology biological process

Genes (18):
RNA1 RPS0A RPS0B RPS10A RPS10B RPS15 RPS18A RPS18B RPS19A RPS19B RPS2 RPS26A RPS26B RPS28A RPS28B RPS3 RPS5 SRM1

Gene set: rRNA export from nucleus (GO:0006407)
